# Liver_Semeus08_65genes

Organism: Homo sapiens
Source: GeneSigDB
Tissue: Liver
Study organism: Human
Platform: Custom Oligo Array
Source paper: PMID 18366759, Table11

Table 1. Gene expression profiling in HepG2 cells incubated with or without etoposide (e  50 micrometers) under normoxic (N) or hypoxic (H) conditions for 16 hours before RNA extraction  reverse-transcription and cDNA hybridization. Each value is the average of three ratio values calculated from three independent experiments. Mean ratios indicate a fold-increase or decrease in gene expression

Genes (54):
AKT2, ALDOA, BAG1, BAX, BCL2A1, BID, BIK, BIRC2, BIRC3, BIRC5, BNIP3, CASP1, CASP2, CDC25C, CDK2, CDK4, CDK5R1, CDK6, CDK7, CDK9, CDKN1A, CDKN1C, CDKN2B, CLK1, CLU,
CSE1L, E2F5, GADD45A, GPX1, GRB2, GSR, IGF1R, IGF2, IGFBP2, IGFBP4, JUN, LTB, MAP2K1, MAPK12, MAPK9, MCL1, MDM2, NFKB1, PCNA, RBL2, RBP1, RIPK1, RPS9, TANK, TFDP1,
TP53, TP73, TRAF3, YWHAZ
